# FNTB

Organism: Homo sapiens
Source: Enrichr library BioPlex 2017
Set type: proteins that physically interact with the named protein or belong to its complex
Resource: http://bioplex.hms.harvard.edu/

Genes (41):
- AVP (arginine vasopressin)
- AUP1 (AUP1 lipid droplet regulating VLDL assembly factor)
- CENPF (centromere protein F)
- AURKAIP1 (aurora kinase A interacting protein 1)
- FNTA (farnesyltransferase, CAAX box, subunit alpha)
- NAP1L1 (nucleosome assembly protein 1 like 1)
- TP53TG5 (TP53 target 5)
- NDUFAF7 (NADH:ubiquinone oxidoreductase complex assembly factor 7)
- MRPS11 (mitochondrial ribosomal protein S11)
- PITHD1 (PITH domain containing 1)
- ARFGAP1 (ARF GTPase activating protein 1)
- GRIP1 (glutamate receptor interacting protein 1)
- DHX57 (DExH-box helicase 57)
- UBB (ubiquitin B)
- PTP4A1 (protein tyrosine phosphatase 4A1)
- SPDL1 (spindle apparatus coiled-coil protein 1)
- BLTP3B (bridge-like lipid transfer protein family member 3B)
- C10orf71 (chromosome 10 open reading frame 71)
- SMPD2 (sphingomyelin phosphodiesterase 2)
- CPA6 (carboxypeptidase A6)
- C11ORF48
- YKT6 (YKT6 vesicular SNARE protein)
- HOOK3 (hook microtubule tethering protein 3)
- ARNT2 (aryl hydrocarbon receptor nuclear translocator 2)
- LMNB2 (lamin B2)
- FAM117B (family with sequence similarity 117 member B)
- ENPP1 (ectonucleotide pyrophosphatase/phosphodiesterase 1)
- CAPN1 (calpain 1)
- KCNS3 (potassium voltage-gated channel modifier subfamily S member 3)
- RPL18 (ribosomal protein L18)
- GLYR1 (glyoxylate reductase 1 homolog)
- DYRK1A (dual specificity tyrosine phosphorylation regulated kinase 1A)
- DCAF7 (DDB1 and CUL4 associated factor 7)
- FAM53C (family with sequence similarity 53 member C)
- PRPSAP2 (phosphoribosyl pyrophosphate synthetase associated protein 2)
- TROAP (trophinin associated protein)
- FAM131B (family with sequence similarity 131 member B)
- HOOK2 (hook microtubule tethering protein 2)
- CAPN8 (calpain 8)
- INTU (inturned planar cell polarity protein)
- CAST (calpastatin)
